Organism: Homo sapiens
Source: DSigDB
Evidence: kinase inhibitor profiling, LINCS panel

Targets (13):
- SLK (STE20 like kinase): 1.4% of control activity at 10uM
- RPS6KA2 (ribosomal protein S6 kinase A2): 5.8% of control activity at 10uM
- DCLK1 (doublecortin like kinase 1): 4.0% of control activity at 10uM
- TTK (TTK protein kinase): 4.6% of control activity at 10uM
- PTK2 (protein tyrosine kinase 2): 0.4% of control activity at 10uM
- CLK2 (CDC like kinase 2): 6.2% of control activity at 10uM
- MYLK (myosin light chain kinase): 2.8% of control activity at 10uM
- GAK (cyclin G associated kinase): 3.8% of control activity at 10uM
- RPS6KA6 (ribosomal protein S6 kinase A6): 12.0% of control activity at 10uM
- ALK (ALK receptor tyrosine kinase): 6.2% of control activity at 10uM
- PTK2B (protein tyrosine kinase 2 beta): 13.0% of control activity at 10uM
- STK33 (serine/threonine kinase 33): 3.6% of control activity at 10uM
- PLK3 (polo like kinase 3): 0.0% of control activity at 10uM

Compound: NPK76-II-72-1
